Organism: Macaca mulatta
Source: Gene Ontology annotations
Aspect: molecular function
Evidence codes: IEA electronic annotation

Genes annotated directly: enables, IEA (4):
PAH, TH, TPH1, TPH2

Further genes annotated to more specific terms (2):
- AGMO (alkylglycerol monooxygenase)
- PCBD1 (pterin-4 alpha-carbinolamine dehydratase 1)

GO term: oxidoreductase activity, acting on paired donors, with incorporation or reduction of molecular oxygen, reduced pteridine as one donor, and incorporation of one atom of oxygen
Catalysis of an oxidation-reduction (redox) reaction in which hydrogen or electrons are transferred from reduced pteridine and one other donor, and one atom of oxygen is incorporated into one donor.
Identifier: GO:0016714
Parent terms: is a monooxygenase activity; is a oxidoreductase activity, acting on paired donors, with incorporation or reduction of molecular oxygen
Child terms with annotated genes: phenylalanine 4-monooxygenase activity (2); tryptophan 5-monooxygenase activity (2); tyrosine 3-monooxygenase activity (1); glyceryl-ether monooxygenase activity (1)
